Compound: CHEMBL280514
Species: Homo sapiens
Database: DSigDB
Evidence: Therapeutic Target Database

Inhibitor (4):
- ADRA1A (adrenoceptor alpha 1A)
- ADRA1D (adrenoceptor alpha 1D)
- ADRA2A (adrenoceptor alpha 2A)
- ADRA2B (adrenoceptor alpha 2B)
